immunodeficiency 98
Drosophila melanogaster, Alliance of Genome Resources disease annotations

A combined T cell and B cell immunodeficiency that is characterized by recurrent infections associated with lymphoproliferation and autoinflammation in the first decade of life and that has material basis in hemizygous mutation in the TLR8 gene on chromosome Xp22.

Identifier: DOID:0061068
Synonyms: IMD98; inflammation, neutropenia, bone marrow failure, and lymphoproliferation caused by TLR8; INFLTR8; X-linked immunodeficiency 98 with autoinflammation
Parent terms: is a X-linked recessive disease; is a combined T cell and B cell immunodeficiency; is a Hereditary Autoinflammatory Diseases
Evidence codes: IEA electronic annotation

Associated genes (1):
- conv (convoluted): implicated via orthology, IEA based on TLR8 (Hsa)
